Organism: Mus musculus
Source: miEAA, NPInter mature

microRNAs (7):
- mmu-miR-324-3p
- mmu-miR-674-3p
- mmu-miR-200a-3p
- mmu-miR-141-3p
- mmu-miR-433-3p
- mmu-miR-1199-5p
- mmu-miR-466f-3p

microRNA set: Zfp169
